Myeloid Leukemia
Homo sapiens, Enrichr library GeDiPNet 2023

Set type: genes associated with a disease
Resource: http://gedipnet.bicnirrh.res.in/

Genes (177):
FAS, AGO2, CHEK2, TRIO, ETNK1, ANXA6, NSD1, NRAS, GAS2L1, CHIC2, MLF1, FLT3, TGM6, BRAF, ASXL1, LPP, CD9, BACH2, PDE4B, PTPN11, POU4F1, MLLT10, ENAH, CRY2, BCL2,
NQO1, SETBP1, MALAT1, CNR2, LYL1, HSPA5, MYC, KMT2A, ETV6, MET, SVIL, EIF4EBP1, PRDX2, BCR, TERT, DHX15, HMMR, ATP1B1, NTRK3, TP53, CSF2, HOXA9, CA9, CAPN2, CBFB,
SPRY4, KIT, PER1, CST3, FXYD6, CTSZ, ALOX5, TSC2, CRY1, ANXA2, PIM2, IDH2, ASXL2, CSF1R, MECOM, ZBTB7A, RUNX3, STAG2, HOXB9, SMC1A, MYH11, SYNGR1, PRAME, ADCY7, PICALM,
MPL, ANXA4, CSF3R, H1-0, SMARCD2, EHMT2, DDX41, F13A1, CHMP5, SPARC, GSKIP, TOP2B, CD44, CSF3, H1-2, PRTN3, BIRC5, WT1, NPM1, EPHX1, PER3, RAD21, FHL2, KRAS, SEPTIN9,
KMT2C, HGF, IFI30, RUNX1, GATA2, AQP9, INPP4B, CEBPA, LPAR1, HDAC2, TERC, DLEU2, S100A8, RB1, RASGRP1, SMC3, CCND2, NF1, THPO, PVR, EHD3, KMT2E, GSTP1, CASP7, PSIP1,
SRSF2, CAPG, ATG2B, NUP214, IDH1, TET2, MN1, CTSH, RGS2, GTF2I, S100A10, ERG, TRH, CTNNA1, CD33, JAK2, SH3GL1, CDK6, DAPK1, ERCC6L2, VSIG4, MX1, ID2, ANXA5, STAT3,
TUBB2A, AGRN, BMI1, IFNA2, TCEA2, SGK1, PER2, VEGFA, F13B, NECTIN2, VOPP1, ASMTL, BMAL1, ENO2, TNFSF10, PXDN, GFI1, RUNX1T1, BAALC, FOXO1, MAPK14, ABL1, CEBPD, SPI1, NUP98,
HSPB1, DNMT3A
